Organism: Rattus norvegicus
Source: Gene Ontology annotations
Aspect: biological process
Evidence codes: IBA biological aspect of ancestor; IMP mutant phenotype; ISO sequence orthology; ISS sequence or structural similarity

Genes annotated directly (5):
- Cpsf7 (cleavage and polyadenylation specific factor 7): involved in, ISS; IBA; ISO
- Nudt21 (nudix hydrolase 21): involved in, ISS; ISO
- Ythdc1 (YTH N6-methyladenosine RNA binding protein C1): acts upstream of or within, ISO
- Rbfox2 (RNA binding fox-1 homolog 2): involved in, IMP PMID:34731606
- Cpsf6 (cleavage and polyadenylation specific factor 6): involved in, IBA; ISO

GO term: mRNA alternative polyadenylation
The process of generating multiple mRNA molecules with variable 3'-end length formation from a given pre-mRNA by differential use of cleavage and polyadenylation signals (pA signals).
Identifier: GO:0110104
Parent terms: is a mRNA 3'-end processing
